Organism: Mus musculus
Source: Gene Ontology annotations
Aspect: molecular function
Evidence codes: IBA biological aspect of ancestor; IDA direct assay; IEA electronic annotation; ISO sequence orthology

Genes annotated directly (3):
- Ccs: enables, IBA
- Atp7a (ATPase, copper transporting, alpha polypeptide): enables, IDA (occurs in fibroblast) PMID:16371425
- Park7 (Parkinson disease (autosomal recessive, early onset) 7): enables, IEA; ISO

GO term: superoxide dismutase copper chaperone activity
A copper chaperone activity that specifically delivers copper to the Cu-Zn superoxide dismutase, to activate superoxide dismutase activity.
Identifier: GO:0016532
Synonyms: superoxide dismutase copper carrier activity
Parent terms: is a copper chaperone activity
